Alcohol Problem
Homo sapiens, Harmonizome dataset DisGeNET Gene-Phenotype Associations

Link: https://www.disgenet.org/browser/0/1/0/C0549393
Set type: phenotype
Association: gene-phenotype associations curated from genetic association studies
Measurement: genetic association by data aggregation from genome-wide association and other genetic association studies

Genes (23):
- MAOA (monoamine oxidase A)
- BRAP (BRCA1 associated protein)
- WASF1 (WASP family member 1)
- WASF2 (WASP family member 2)
- TRA (T cell receptor alpha locus)
- NKX2-1 (NK2 homeobox 1)
- COMT (catechol-O-methyltransferase)
- DRD2 (dopamine receptor D2)
- CHN2 (chimerin 2)
- IMPA1 (inositol monophosphatase 1)
- DDR2 (discoidin domain receptor tyrosine kinase 2)
- AKR1A1 (aldo-keto reductase family 1 member A1)
- FAAH (fatty acid amide hydrolase)
- OPRM1 (opioid receptor mu 1)
- DRD4 (dopamine receptor D4)
- PHEX (phosphate regulating endopeptidase X-linked)
- GABRA2 (gamma-aminobutyric acid type A receptor subunit alpha2)
- BAG3 (BAG cochaperone 3)
- BDNF (brain derived neurotrophic factor)
- ADH1B (alcohol dehydrogenase 1B (class I), beta polypeptide)
- SLC6A4 (solute carrier family 6 member 4)
- SLC6A3 (solute carrier family 6 member 3)
- ALDH2 (aldehyde dehydrogenase 2 family member)
